Disease: amyotrophic lateral sclerosis type 12
Species: Xenopus tropicalis
Database: Alliance of Genome Resources disease annotations
Description: An amyotrophic lateral sclerosis that has material basis in mutation in the OPTN gene on chromosome 10.
Identifier: DOID:0060203
Synonyms: ALS12; amyotrophic lateral sclerosis 12; amyotrophic lateral sclerosis 12 with or without frontotemporal dementia
Parent terms: is a amyotrophic lateral sclerosis
Evidence codes: IEA electronic annotation

Associated genes (1):
- optn (optineurin): implicated via orthology, IEA based on OPTN (Hsa)
